# endocrine system development

Organism: Homo sapiens
Source: Harmonizome dataset GO Biological Process Annotations 2025
Set type: biological process
Association: gene-biological process associations from curated gene annotations
Measurement: association by literature curation

Genes (25):
MDK, SOX2, SIX1, NKX2-5, GCM2, TGFBR1, HESX1, NF1, DKK3, SOX3, SALL1, PAX8, STRA6, GLI2, TG, NR0B1, WT1, FOXE1, WNT4, FOXI3, WNT11, SIX3, TBX1, HOXD3, NKX2-1

Link: http://amigo.geneontology.org/amigo/term/GO:0035270
